Disease: myopathy with myalgia, increased serum creatine kinase, and with or without episodic rhabdomyolysis 2
Species: Homo sapiens
Database: Rat Genome Database disease ontology annotations
Description: A muscular disease characterized by myalgia, muscle cramps, exercise intolerance, and increased serum creatine kinase with onset between the first and fourth decades of life that has material basis in heterozygous mutation in the DTNA gene on chromosome 18q12.
Identifier: DOID:0061184
Synonyms: MMCKR2
Parent terms: is a autosomal dominant disease; is a Myopathy with myalgia, increased serum creatine kinase, and with or without episodic rhabdomyolysis
Evidence codes: IAGP association of genotype and phenotype

Genes annotated directly (1):
- DTNA (dystrobrevin alpha): IAGP from ClinVar; IAGP from OMIM; IAGP from ClinVar PMID:23861362; 3 more
